Organism: Homo sapiens
Source: Probes & Drugs

Targets (40):
- CASP1 (caspase 1): biochemical pActivity 4.8
- KMT2A (lysine methyltransferase 2A): biochemical pActivity 4.4
- FOLR1 (folate receptor alpha): cellular pActivity 6.67
- FPGS (folylpolyglutamate synthase): cellular pActivity 5.5
- MAPT (microtubule associated protein tau): biochemical pActivity 4.72
- FOLA: biochemical pActivity 8.0
- DFRA: biochemical pActivity 7.86
- ATIC (5-aminoimidazole-4-carboxamide ribonucleotide formyltransferase/IMP cyclohydrolase): inhibitor; cellular pActivity 6.06
- SHMT2 (serine hydroxymethyltransferase 2): biochemical pActivity 4.01
- FOLR2 (folate receptor beta): cellular pActivity 6.82
- HPGD (15-hydroxyprostaglandin dehydrogenase): biochemical pActivity 4.53
- DHFR (dihydrofolate reductase): inhibitor; biochemical pActivity 8.92; cellular pActivity 8.85; drug target
- ALDH1A1 (aldehyde dehydrogenase 1 family member A1): biochemical pActivity 4.45
- G6PD (glucose-6-phosphate dehydrogenase): biochemical pActivity 4.04
- GLA (galactosidase alpha): biochemical pActivity 4.72
- APEX1 (apurinic/apyrimidinic endodeoxyribonuclease 1): biochemical pActivity 4.7
- SKA: biochemical pActivity 6.21
- THYA: biochemical pActivity 4.07
- PDLIM7 (PDZ and LIM domain 7): cellular pActivity 7.8
- BLM (BLM RecQ like helicase): biochemical pActivity 4.7
- NCOA3 (nuclear receptor coactivator 3): cellular pActivity 6.68
- CASP7 (caspase 7): biochemical pActivity 4.8
- ALOX15 (arachidonate 15-lipoxygenase): biochemical pActivity 5.0
- ABCC3 (ATP binding cassette subfamily C member 3): cellular pActivity 4.05
- GART (phosphoribosylglycinamide formyltransferase, phosphoribosylglycinamide synthetase, phosphoribosylaminoimidazole synthetase): cellular pActivity 8.0
- PTR1: biochemical pActivity 7.08
- LMNA (lamin A/C): biochemical pActivity 7.55
- SLC19A1 (solute carrier family 19 member 1): inhibitor, modulator; biochemical pActivity 5.33; cellular pActivity 7.92
- MEN1 (menin 1): biochemical pActivity 4.4
- FFP: biochemical pActivity 4.3
- SLC46A1 (solute carrier family 46 member 1): modulator; cellular pActivity 6.92
- TLR4 (toll like receptor 4): biochemical pActivity 5.98
- LMJF06.0860/LMJF_06_0860: biochemical pActivity 9.26
- HSD17B10 (hydroxysteroid 17-beta dehydrogenase 10): biochemical pActivity 4.5
- HMGB1 (high mobility group box 1): inhibitor; biochemical pActivity 7.62
- TDP1 (tyrosyl-DNA phosphodiesterase 1): biochemical pActivity 4.12
- KDM4E (lysine demethylase 4E): biochemical pActivity 4.53
- TYMS (thymidylate synthetase): inhibitor; biochemical pActivity 4.54; cellular pActivity 4.53
- POLB (DNA polymerase beta): biochemical pActivity 4.4
- TP53 (tumor protein p53): biochemical pActivity 7.0

Compound: METHOTREXATE
